microRNA set: C10orf35
Species: Homo sapiens
Database: miEAA, NPInter mature

microRNAs (3):
hsa-miR-665, hsa-miR-433-3p, hsa-miR-490-3p
